Organism: Homo sapiens
Source: miEAA, GO Annotations indirect mature

microRNAs (47):
- hsa-miR-1-3p
- hsa-miR-1202
- hsa-miR-1294
- hsa-miR-181d-3p
- hsa-miR-1914-3p
- hsa-miR-19b-3p
- hsa-miR-206
- hsa-miR-218-1-3p
- hsa-miR-2861
- hsa-miR-301a-3p
- hsa-miR-3065-3p
- hsa-miR-3184-5p
- hsa-miR-3190-3p
- hsa-miR-3194-5p
- hsa-miR-320a-3p
- hsa-miR-320b
- hsa-miR-320c
- hsa-miR-320d
- hsa-miR-320e
- hsa-miR-3972
- hsa-miR-423-5p
- hsa-miR-4316
- hsa-miR-4429
- hsa-miR-4481
- hsa-miR-455-3p
- hsa-miR-4644
- hsa-miR-4655-5p
- hsa-miR-4722-5p
- hsa-miR-4745-5p
- hsa-miR-4768-3p
- hsa-miR-485-5p
- hsa-miR-5194
- hsa-miR-520d-5p
- hsa-miR-572
- hsa-miR-6089
- hsa-miR-613
- hsa-miR-6721-5p
- hsa-miR-6734-5p
- hsa-miR-6735-3p
- hsa-miR-6738-5p
- hsa-miR-6784-5p
- hsa-miR-6811-3p
- hsa-miR-6833-5p
- hsa-miR-7112-5p
- hsa-miR-7114-5p
- hsa-miR-8066
- hsa-miR-92a-3p

microRNA set: regulation of post-translational protein modification (GO:1901873)
